regulation of endocytic recycling
Dictyostelium discoideum, Gene Ontology annotations

Any process that modulates the frequency, rate or extent of endocytic recycling.

Identifier: GO:2001135
Parent terms: is a regulation of intracellular transport; is a regulation of vesicle-mediated transport
Regulates: regulates endocytic recycling
Child terms with annotated genes: positive regulation of endocytic recycling (1)
Aspect: biological process
Evidence codes: IMP mutant phenotype

Genes annotated directly (1):
- rabS (Rab GTPase): involved in, IMP PMID:29843387

Further genes annotated to more specific terms (1):
- DDB_G0292878 (hypothetical protein)
